CROCCP2 (Homo sapiens): relations recorded in curated interaction databases

CROCCP2 interacts with APOC2 (BioGRID) [PMID 33961781]; CROCC (IntAct/BioGRID) [PMID 28514442, 33961781]; DSCR4 (IntAct/BioGRID) [PMID 28514442, 33961781]; GAST (IntAct/BioGRID) [PMID 28514442, 33961781]; H2BC13 (IntAct/BioGRID) [PMID 30021884]; H2BC15 (IntAct/BioGRID) [PMID 30021884]; H2BC21 (IntAct/BioGRID) [PMID 30021884]; IFT20 (IntAct/BioGRID) [PMID 25416956]; PEX14 (BioGRID) [PMID 33961781]; PUSL1 (BioGRID) [PMID 33961781]; SRBD1 (BioGRID) [PMID 33961781]; UBR1 (BioGRID) [PMID 33961781]; XAGE3 (IntAct/BioGRID) [PMID 28514442, 33961781]; XBP1 (BioGRID) [PMID 33961781].